# cognitive disorder

Organism: Caenorhabditis elegans
Source: Alliance of Genome Resources disease annotations
Further genes annotated only to more specific terms: 756
Evidence codes: IEA electronic annotation

A disease of mental health that affects cognitive functions including memory processing, perception and problem solving.

Associated genes (38):
- acr-10 (AcetylCholine Receptor): implicated via orthology, IEA based on Chrna7 (Rno)
- acr-11 (AcetylCholine Receptor): implicated via orthology, IEA based on Chrna7 (Rno)
- acr-14 (AcetylCholine Receptor): implicated via orthology, IEA based on Chrna7 (Rno)
- acr-15 (Acetylcholine receptor subunit alpha-type acr-15): implicated via orthology, IEA based on Chrna7 (Rno)
- acr-16 (Acetylcholine receptor subunit alpha-type acr-16): implicated via orthology, IEA based on Chrna7 (Rno)
- acr-19 (AcetylCholine Receptor): implicated via orthology, IEA based on Chrna7 (Rno)
- acr-25 (AcetylCholine Receptor): implicated via orthology, IEA based on Chrna7 (Rno)
- acr-7 (Acetylcholine receptor subunit alpha-type acr-7): implicated via orthology, IEA based on Chrna7 (Rno)
- acr-9 (AcetylCholine Receptor): implicated via orthology, IEA based on Chrna7 (Rno)
- apl-1 (Amyloid-beta-like protein): implicated via orthology, IEA based on APP (Hsa) | marker via orthology, IEA based on App (Rno)
- arx-1 (Actin-related protein 3): marker via orthology, IEA based on Actr3 (Rno)
- dbn-1 (DreBriN 1/DreBriN-like (where Drebrin is from Developmentally REgulated BRaIN protein) family homolog): marker via orthology, IEA based on Dbn1 (Rno)
- dys-1 (Dystrophin;Dystrophin-1): implicated via orthology, IEA based on DMD (Hsa)
- eat-2 (Neuronal acetylcholine receptor subunit eat-2): implicated via orthology, IEA based on Chrna7 (Rno)
- feh-1 (Amyloid beta A4 precursor protein-binding family B member 2-like;Protein Fe65 homolog): implicated via orthology, IEA based on APBB2 (Hsa)
- gldi-7 (Sodium/potassium-transporting ATPase subunit beta-1-interacting protein): implicated via orthology, IEA based on NKAIN2 (Hsa)
- gsr-1 (Glutathione reductase, mitochondrial): marker via orthology, IEA based on GSR (Hsa)
- hmg-1.2 (High mobility group protein 1.2): marker via orthology, IEA based on Hmgb1 (Rno)
- hsp-90 (Heat shock protein 90): marker via orthology, IEA based on HSP90AA1 (Hsa)
- K03B8.6 (uncharacterized protein): marker via orthology, IEA based on Mmp9 (Rno)
- let-756 (Protein let-756): implicated via orthology, IEA based on FGF2 (Hsa)
- lmp-1 (LAMP family protein lmp-1): implicated via orthology, IEA based on Lamp2 (Rno)
- lmp-2 (Lysosome-associated membrane glycoprotein 5): implicated via orthology, IEA based on Lamp2 (Rno)
- mgl-2 (G-protein coupled receptors family 3 profile domain-containing protein): implicated via orthology, IEA based on Grm5 (Rno)
- nab-1 (Neurabin-1): marker via orthology, IEA based on Ppp1r9b (Rno)
- nmr-1 (LITAF domain-containing protein): marker via orthology, IEA based on Grin1 (Rno)
- nmr-2 (Ionotropic glutamate receptor C-terminal domain-containing protein;PBPe domain-containing protein): marker via orthology, IEA based on Grin2a (Rno), Grin2b (Rno)
- pik-1 (Pelle-like serine/threonine-protein kinase pik-1): marker via orthology, IEA based on Irak1 (Rno)
- ptl-1 (Microtubule-associated protein): implicated via orthology, IEA based on Mapt (Rno)
- ser-7 (G-protein coupled receptors family 1 profile domain-containing protein): implicated via orthology, IEA based on Htr7 (Rno)
- sex-1 (Steroid hormone receptor family member cnr14): implicated via orthology, IEA based on PPARG (Hsa)
- sup-17 (Disintegrin and metalloproteinase domain-containing protein 10 homolog): marker via orthology, IEA based on Adam10 (Rno)
- tdp-1 (Tar DNA-binding protein homolog 1): marker via orthology, IEA based on TARDBP (Hsa)
- vab-1 (Ephrin receptor 1): marker via orthology, IEA based on EPHB2 (Hsa)
- zmp-2 (Matrix metalloproteinase-B): marker via orthology, IEA based on Mmp9 (Rno)
- zmp-3 (Matrix metalloproteinase-C): marker via orthology, IEA based on Mmp9 (Rno)
- zmp-5 (Peptidase metallopeptidase domain-containing protein): marker via orthology, IEA based on Mmp3 (Rno)
- zmp-6 (Peptidase metallopeptidase domain-containing protein): marker via orthology, IEA based on Mmp3 (Rno)

Identifier: DOID:1561
Synonyms: Clerambault syndrome; cognition disorder; Cognition Disorders; cognitive disease; Delirium, Dementia, Amnestic, Cognitive Disorders; Kandinsky Syndrome
Parent terms: is a disease of mental health
Child terms with annotated genes: X-linked female-restricted neurodegenerative disorder with Parkinsonism and cognitive impairment (1); Huntington's disease-like 2 (1); amnestic disorder (5); Huntington's disease (92); dementia (472); anxiety disorder (57); psychotic disorder (225); mood disorder (233); subacute delirium (17); Cognitive Dysfunction (2)
